Xylanosome
Homo sapiens, Harmonizome dataset COMPARTMENTS Text-mining Protein Localization Evidence Scores 2025

Link: http://amigo.geneontology.org/amigo/term/GO:1990358
Set type: cellular component
Association: protein-cellular component associations from automated text-mining of biomedical literature
Measurement: association by text-mining

Genes (354):
XYLB, CES1, GH2, PXYLP1, LRBA, YDJC, SORD, FBF1, MED28, ARAF, LOC102724560, MANBA, SLC25A37, AMY2A, AMY2B, AMY1B, CES2, MGAM2, TBL1X, MYBL1, MGAM, MEOX2, SART1, RCE1, ADCY10,
CMC2, TALDO1, TREH, PSME4, AOX1, EXO1, TLE5, LGALS4, TFDP3, HAPLN1, CIPC, AGL, OTUB2, ACE, VPS4B, OTUB1, AKR1B10, PSMG3, GALP, SLC6A1, TPI1, PRND, WHR1, SUCLG2, GLYR1,
SCAF1, TFPI, ACKR4, AMDHD2, BCKDHA, EGFL8, PMF1-BGLAP, RPE, SERPINB9, WFDC1, ARHGAP9, TKT, AKR1B1, HRK, AKR1A1, EFHC1, EIF3K, ATP7A, POLR2B, GALM, SLC6A12, BCL10, EVA1A, CTBS, ZNF85,
RPIA, SOBP, CHD1, DTL, PROC, CHIA, GNPDA1, TRAPPC8, SLC38A1, LEMD3, LNP1, ENO4, CHD7, HSPD1, MIER1, ANKRD34B, KCNN3, DCLK3, MRPL14, BYSL, ZDHHC4, CLSTN1, PGLYRP1, IGBP1, TKTL2,
CLTB, NAGA, ANKH, DERA, MLEC, CCDC22, ALG11, PKDCC, PGA5, NR1H2, PYDC1, MAZ, KIF11, CBX1, NFYC, ETF1, TKTL1, ARFIP2, CHIT1, RNF103, GATC, ASCL5, RPL15, ADM5, CTRB2,
CTRB1, VEZF1, ACTA1, PGK1, ACSBG1, CTF1, KPNA3, GALE, SEC62, TCTA, TRIM31, LY86, EDC4, GGPS1, NAT8, NIT2, FBXW2, STMN1, NCS1, USP12, LALBA, ABRA, ACD, COG4, ARSD,
CMBL, GALK1, FFAR2, R3HCC1L, LARP1, BAZ2B, NUTM1, DHX9, NTHL1, PMEPA1, KCNN4, SLC9C1, IDNK, HAO1, PRPH2, REPIN1, SUCLG1, LAMTOR5, DNAJC7, PSCA, HSPE1, PCYT1A, KPNA1, SFRP4, SLA2,
EIF3B, RIPK4, CHRM2, NISCH, MAN2C1, GJB6, CRISP1, ATF7, FGGY, CRISP2, H1-1, HNF1A, ETFA, PDCL, SDE2, HRC, GAPDH, CRYZ, PTBP3, PHC3, ARSL, CD70, GMPPA, TSPAN17, CRISP3,
CCR8, TGDS, SLC6A13, GAS1, PMEL, FGL1, PROS1, TEX2, ASNS, HMGCLL1, GGCT, DPP8, SLC38A3, CALM3, DPP9, SEC63, MAP2K2, CDT1, FN1, AMN1, ASL, EDA, GRN, GNB5, OGA,
HELT, GNB1, RPSA, PDHX, KPNA2, SLC15A1, DEF6, CLPB, CALML6, CALML4, PPP4R3C, TNFSF15, CALML5, TAF1, CALML3, DEFB103A, CEL, ACSS1, WIPF3, RNGTT, PEBP4, SERPINB8, SPZ1, KCNH4, NUDT10,
RGS21, MMD, KRR1, HEG1, GLB1, NELFCD, KAT2A, GHR, TEX10, ESRRA, GZMM, PEX10, ENPEP, MALL, CES5A, TMBIM1, FAM20B, RPEL1, FUZ, GALT, CFP, PHEX, RGS8, RGS17, RGS20,
TAC4, DUSP28, SERPINI2, MSMO1, DNPEP, RNF7, TAL2, TMEM115, DMBX1, RGS11, CYTIP, PTBP2, RGS18, SP3, RGS12, PEX6, NENF, IGLL1, MCHR2, ACADS, EBF3, SDHD, PCSK6, RGS10, ARHGAP4,
DNAL1, RGS6, NMT2, PTBP1, ACSS2, NOP53, CAGE1, DNAJC14, RGS5, SRF, TUB, RGS16, TXK, RGS7, TRIM13, PRODH, COL7A1, FKBPL, PDZD4, PEPD, DDX52, TRPC7, PI15, MPZ, HOOK2,
SLC5A1, EN1, MESD, GRINA, ENO3, ERN1, SERPINB10, MAP2K4, BDP1, NBAS, PYY, RGS19, POU6F2, RBM27, EIF5AL1, MOCS2, GABRG1, PNKD, GSN, DEFB4A, POLGARF, CDIP1, KRT31, ACY1, TMPRSS15,
PTPRA, NEDD4L, SLC6A7, PACC1
